Organism: Homo sapiens
Source: Enrichr library Allen Brain Atlas 10x scRNA 2021
Set type: marker genes of a cell type
Resource: https://portal.brain-map.org/

Up-regulated or higher (38):
DTD1, LOC100129620, METAP1D, CDKN2B-AS1, RASL10A, PALM2AKAP2, LOC105373454, N4BP2, LOC101929231, FAM133A, KCNIP2, CFAP91, PODXL2, NAP1L3, RIMKLB, ANKRD20A11P, LOC101928948, TEX9, GRIN2D, NRXN2, IL12RB2, KCTD13, DACH2, RAB8B, MARCHF3,
MARCHF8, TSPYL2, LOC101927293, SRGAP1, IGDCC3, IGSF3, HLA-F-AS1, PNCK, CACNA1I, OLFM2, RND3, SLC44A3-AS1, GALNT10

Down-regulated or lower (30):
ADGRL2, APBA2, ARHGAP26, ARPP21, B3GALT1, BRINP3, CAMK1D, CLVS2, CNTNAP5, COX7A2L, DPP6, EDIL3, GALNT17, KCNAB1, KCNJ6, NTM, PKP4, PRICKLE2, SAMD4A, SGCZ, SH3KBP1, SLCO3A1, SYBU, TBC1D4, TMEFF2,
TMEM132B, TNR, TSPAN5, UNC5C, ZSWIM6

Gene set: Human Inh L3-6 VIP UG0898H09
